Organism: Homo sapiens
Source: Gene Ontology annotations
Aspect: biological process
Evidence codes: ISS sequence or structural similarity

Genes annotated directly (1):
- SOX9 (SRY-box transcription factor 9): involved in, ISS

GO term: male germ-line sex determination
The determination of sex and sexual phenotype in a male organism's germ line.
Identifier: GO:0019100
Parent terms: is a primary sex determination, germ-line; is a germ-line sex determination; is a male sex determination
